GO term: positive regulation of late endosome to lysosome transport
Species: Mus musculus
Database: Gene Ontology annotations
Description: Any process that activates or increases the frequency, rate or extent of late endosome to lysosome transport.
Identifier: GO:1902824
Synonyms: up regulation of late endosome to lysosome transport; up-regulation of late endosome to lysosome transport; upregulation of late endosome to lysosome transport
Parent terms: is a regulation of late endosome to lysosome transport; is a positive regulation of vacuolar transport
Regulates: positively regulates late endosome to lysosome transport
Aspect: biological process
Evidence codes: ISO sequence orthology; ISS sequence or structural similarity

Genes annotated directly (2):
- Arf1 (ARF GTPase 1): involved in, ISO
- Stx11 (syntaxin 11): involved in, ISS; ISO
